Organism: Macaca mulatta
Source: Gene Ontology annotations
Aspect: biological process
Evidence codes: IEA electronic annotation

Genes annotated directly (2):
- FOXD1 (forkhead box D1): involved in, IEA
- TFAP2B (transcription factor AP-2 beta): involved in, IEA

Further genes annotated to more specific terms (22):
- CD34 (CD34 molecule)
- GREM1 (gremlin 1, DAN family BMP antagonist)
- HES1 (hes family bHLH transcription factor 1)
- HES5 (hes family bHLH transcription factor 5)
- IRX1 (iroquois homeobox 1)
- IRX2 (iroquois homeobox 2)
- KIF26B (kinesin family member 26B)
- LGR4 (leucine rich repeat containing G protein-coupled receptor 4)
- LHX1 (LIM homeobox 1)
- NPHS2 (NPHS2 stomatin family member, podocin)
- OSR1 (odd-skipped related transcription factor 1)
- PAX8 (paired box 8)
- PDGFRA (platelet derived growth factor receptor alpha)
- PDGFRB (platelet derived growth factor receptor beta)
- PKD1 (polycystin 1, transient receptor potential channel interacting)
- PKD2 (polycystin 2, transient receptor potential cation channel)
- SALL1 (spalt like transcription factor 1)
- SIX2 (SIX homeobox 2)
- SMO (smoothened, frizzled class receptor)
- SOX9 (SRY-box transcription factor 9)
- TCF21 (transcription factor 21)
- WT1 (WT1 transcription factor)

GO term: metanephric nephron development
The process whose specific outcome is the progression of a nephron in the metanephros over time, from its formation to the mature structure. A nephron is the functional unit of the kidney.
Identifier: GO:0072210
Parent terms: is a nephron development; part of metanephros development
Child terms with annotated genes: metanephric glomerulus development (7); proximal/distal pattern formation involved in metanephric nephron development (2); metanephric nephron morphogenesis (14)
